Gene list: PMC9279158-41588 2022 1100 MOESM3 ESM.xlsx-Supplementary Table 10-Schutte 5-FU PDX R STK36
Species: Homo sapiens
Database: Enrichr library Rummagene kinases
Study: PMC9279158
Set type: gene sets mined from supplementary tables of open-access papers
Resource: https://rummagene.com/

Genes (152):
ADAMTS15, ADM, ADTRP, AGAP2, ALPG, ALPI, ALPP, ANGPTL4, ANKRD37, ANPEP, APOBR, APOD, AQP1, ATP1B1, B3GNT6, BCL10, BMP2, BNIP3L, BRI3BP, C1QL1, CA1, CA2, CA8, CAAP1, CASKIN1,
CCR6, CD200, CDC42EP5, CFD, CHST5, CHST6, COXFA4L2, CPOX, CPS1, CRACD, CREB3L1, CTSE, CXCR4, DIPK2A, DNAJC22, DNALI1, EGLN3, ENO3, ERO1A, FAHD1, FAM13A, FAM151A, FBXO16, FCGBP, FOS,
GAS2L1, GJB5, GLIPR2, GPC3, GSKIP, GSTM1, GSTM5, GTF2A2, HAVCR1, HDGFL3, HK2, HOXD1, HOXD9, HPCA, HYAL1, IGF2BP1, IL1B, ITLN1, ITLN2, ITM2C, KCNS3, KIF26A, KITLG, KLF2, KLF4,
KLF9, LCN15, LDAF1, LDHD, LEFTY1, LIMA1, LRRC26, MB, MEGF6, MOGAT2, MPZL2, MRAP2, MUC4, MYCN, NDRG1, NXPH4, ODAM, OLFM4, P3H2, P4HA1, P4HA2, PAG1, PCDHB16, PCSK4, PFKFB3,
PGAM1, PGAM4, PGK1, PIGR, PLA2G3, PNCK, POFUT4, PRELID2, PTGER2, PTPRR, RAB26, RAI2, REG3A, REG3G, REP15, RHBDL2, RHOV, RSPH9, SCGB2A1, SCGB2A2, SCO1, SERPINA6, SERPINB1, SIAE, SLC13A2,
SLC28A2, SLC4A4, SLC5A2, SLC6A8, SNX32, SOWAHD, SPATA18, SREBF1, ST6GALNAC1, TDP2, TEAD2, TKTL1, TMEM253, TMEM45A, TMEM50B, TNFSF13, TPSG1, TRIM72, UGT2B10, UGT2B11, UGT2B15, UGT2B17, UGT2B28, UGT2B4, UGT2B7,
ZG16, ZNF395
